# NANTENINE

Organism: Homo sapiens
Source: Probes & Drugs

Targets (24):
- HTR2B (5-hydroxytryptamine receptor 2B): biochemical pActivity 6.26
- HTR5A (5-hydroxytryptamine receptor 5A): biochemical pActivity 5.65
- ADRA1D (adrenoceptor alpha 1D): biochemical pActivity 6.47
- DRD4 (dopamine receptor D4): biochemical pActivity 6.58
- HTR2C (5-hydroxytryptamine receptor 2C): biochemical pActivity 5.97
- ADRA2C (adrenoceptor alpha 2C): biochemical pActivity 6.74
- HTR7 (5-hydroxytryptamine receptor 7): biochemical pActivity 7.17
- OPRM1 (opioid receptor mu 1): biochemical pActivity 5.14
- ADRA2B (adrenoceptor alpha 2B): biochemical pActivity 6.6
- DRD2 (dopamine receptor D2): biochemical pActivity 6.07
- DRD1 (dopamine receptor D1): biochemical pActivity 6.05
- ADRB1 (adrenoceptor beta 1): biochemical pActivity 5.07
- DRD5 (dopamine receptor D5): biochemical pActivity 5.62
- ADRA1A (adrenoceptor alpha 1A): biochemical pActivity 8.7
- ADRA2A (adrenoceptor alpha 2A): biochemical pActivity 5.89
- ADRA1B (adrenoceptor alpha 1B): biochemical pActivity 5.92
- HRH2 (histamine receptor H2): biochemical pActivity 6.17
- HTR1B (5-hydroxytryptamine receptor 1B): biochemical pActivity 7.0
- HTR1D (5-hydroxytryptamine receptor 1D): biochemical pActivity 7.31
- DRD3 (dopamine receptor D3): biochemical pActivity 6.51
- ACHE (acetylcholinesterase (Yt blood group)): biochemical pActivity 5.96
- SLC6A4 (solute carrier family 6 member 4): biochemical pActivity 6.61
- HTR6 (5-hydroxytryptamine receptor 6): biochemical pActivity 6.59
- HTR2A (5-hydroxytryptamine receptor 2A): biochemical pActivity 6.08
